trunk mesenchyme
Danio rerio, FishEnrichr library Phenotype GeneRIF Predicted zscore

Set type: genes predicted for the term from their co-expression with genes already linked to it

Genes (111):
akap12b alcamb amotl2a apela arf1 asb11 bmp2b bmp4 bmp7a bms1 ccnd1 cdc25b cdc6 cdt1 chd7 crabp2b ctcf cxcr4a cyp1c1 cyp26a1 ddx27 ddx39ab dhx16 dkc1 dlc
dld dpy30 dvl2 efnb2b elavl1a esco2 etv4 etv5b eve1 ezh2 fbl fgf3 foxi1 fzd7b gar1 gbx1 gdf3 gpc4 gsc has2 hcfc1a hdac1 her1 her5 her7
hes3 hes6 hspb1 id1 irx7 kri1 leo1 lft1 mapk14a med27 metap2b msgn1 mych ncaph nipblb nog1 nom1 nop10 noto nucleolin nusap1 pes1 pnn pnrc2 polr1d
pou5f3 prickle1b prim1 ptges rac1a rarab rax rbmx ror2 ryk sae1 sall4 sfrp1a slc43a1a smarca4a smo snai1a snu13b snw1 sox11b sox3 sp1 ssrp1a stm tbx16
tbxta tdgf1 tfap2c tp53 vgll4l vox vrtn wdr43 wnt11 wnt5b ybx1
